Organism: Homo sapiens
Source: Rat Genome Database disease ontology annotations
Evidence codes: IAGP association of genotype and phenotype; ISS sequence or structural similarity

Genes annotated directly (1):
- GRM1 (glutamate metabotropic receptor 1): IAGP from ClinVar; IAGP from OMIM; IAGP from ClinVar PMID:19146831; 4 more

Disease: autosomal recessive spinocerebellar ataxia 13
An autosomal recessive cerebellar ataxia that is characterized by delayed psychomotor development beginning in infancy and that has material basis in homozygous mutation in the GRM1 gene on chromosome 6q24.
Identifier: DOID:0080062
Synonyms: SCAR13
Parent terms: is a autosomal recessive cerebellar ataxia
